# adenine salvage

Organism: Pseudomonas aeruginosa PAO1
Source: Gene Ontology annotations
Aspect: biological process
Evidence codes: IEA electronic annotation

Any process that generates adenine, 6-aminopurine, from derivatives of it without de novo synthesis.

Genes annotated directly (1):
- apt (adenine phosphoribosyltransferase): involved in, IEA

Identifier: GO:0006168
Synonyms: adenine salvage pathway
Parent terms: is a purine nucleobase salvage; is a adenine biosynthetic process
